GO term: mitotic DNA replication initiation
Species: Arabidopsis thaliana
Database: Gene Ontology annotations
Description: Any DNA replication initiation involved in mitotic cell cycle DNA replication.
Identifier: GO:1902975
Synonyms: DNA replication initiation involved in mitotic cell cycle DNA replication
Parent terms: is a nuclear cell cycle DNA replication initiation; is a mitotic cell cycle process; part of mitotic DNA replication
Aspect: biological process
Evidence codes: IBA biological aspect of ancestor; IEA electronic annotation

Genes annotated directly (4):
- ICU2 (DNA-directed DNA polymerase): involved in, IEA
- MCM3 (Minichromosome maintenance (MCM2/3/5) family protein): involved in, IBA
- MCM2 (minichromosome maintenance (MCM2/3/5) family protein): involved in, IBA
- MCM4 (Minichromosome maintenance (MCM2/3/5) family protein): involved in, IBA
